microRNA set: HOTAIR
Species: Homo sapiens
Database: miEAA, NPInter precursor

microRNAs (3):
hsa-mir-148a, hsa-mir-148b, hsa-mir-203a
